Organism: Mus musculus
Source: Gene Ontology annotations
Aspect: biological process
Evidence codes: IMP mutant phenotype; ISS sequence or structural similarity

Genes annotated directly (4):
- Akirin1 (akirin 1): involved in, IMP PMID:18255059
- Ephb1 (Eph receptor B1): involved in, IMP PMID:27446912
- Mstn (myostatin): involved in, ISS
- Six4 (sine oculis-related homeobox 4): involved in, IMP PMID:20696153

GO term: negative regulation of satellite cell differentiation
Any process that stops, prevents or reduces the frequency, rate or extent of satellite cell differentiation.
Identifier: GO:1902725
Synonyms: down regulation of satellite cell differentiation; down-regulation of satellite cell differentiation; downregulation of satellite cell differentiation
Parent terms: is a negative regulation of skeletal muscle cell differentiation
Regulates: negatively regulates skeletal muscle satellite cell differentiation
